WP_IL_4_SIGNALING_PATHWAY
Mus musculus, MSigDB 2026.2.Mm, WikiPathways

IL 4 signaling pathway

Exact source: WP93

Members (61):
- Akt1 (Akt serine/threonine kinase 1)
- Atf2 (activating transcription factor 2)
- Bad (BCL2-associated agonist of cell death)
- Bcl2l1 (BCL2-like 1)
- Cbl (Cbl proto-oncogene)
- Crebbp (CREB binding protein)
- Cxcr4 (C-X-C motif chemokine receptor 4)
- Dok2 (docking protein 2)
- Elk1 (ETS transcription factor ELK1)
- Ep300 (E1A binding protein p300)
- Ets1 (Ets proto-oncogene 1, transcription factor)
- Fes (Fes proto-oncogene, tyrosine kinase)
- Fyn (Fyn proto-oncogene, Src family tyrosine kinase)
- Grb2 (growth factor receptor bound protein 2)
- Grk3 (G protein-coupled receptor kinase 3)
- Hmga1 (high mobility group AT-hook 1)
- Il13ra1 (interleukin 13 receptor, alpha 1)
- Il2rg (interleukin 2 receptor, gamma chain)
- Il4 (interleukin 4)
- Il4ra (interleukin 4 receptor, alpha)
- Inpp5d (inositol polyphosphate-5-phosphatase D)
- Irs1 (insulin receptor substrate 1)
- Irs2 (insulin receptor substrate 2)
- Jak1 (Janus kinase 1)
- Jak2 (Janus kinase 2)
- Jak3 (Janus kinase 3)
- Lck (lck proto-oncogene, Src family tyrosine kinase)
- Mapk1 (mitogen-activated protein kinase 1)
- Mapk11 (mitogen-activated protein kinase 11)
- Mapk14 (mitogen-activated protein kinase 14)
- Mapk3 (mitogen-activated protein kinase 3)
- Ncf1 (neutrophil cytosolic factor 1)
- Nfkb1 (nuclear factor of kappa light polypeptide gene enhancer in B cells 1, p105)
- Pawr (pro-apoptotic WT1 regulator)
- Pik3ca (phosphatidylinositol-4,5-bisphosphate 3-kinase catalytic subunit alpha)
- Pik3cd (phosphatidylinositol-4,5-bisphosphate 3-kinase catalytic subunit delta)
- Pik3r1 (phosphoinositide-3-kinase regulatory subunit 1)
- Pik3r2 (phosphoinositide-3-kinase regulatory subunit 2)
- Plcg1 (phospholipase C, gamma 1)
- Prkcd (protein kinase C, delta)
- Prkci (protein kinase C, iota)
- Prkcz (protein kinase C, zeta)
- Prkd3 (protein kinase D3)
- Ptk2 (PTK2 protein tyrosine kinase 2)
- Ptpn11 (protein tyrosine phosphatase, non-receptor type 11)
- Ptpn6 (protein tyrosine phosphatase, non-receptor type 6)
- Rasa1 (RAS p21 protein activator 1)
- Rela (Rela proto-oncogene, NFKB subunit)
- Rps6kb1 (ribosomal protein S6 kinase B1)
- Shc1 (src homology 2 domain-containing transforming protein C1)
- Socs1 (suppressor of cytokine signaling 1)
- Socs3 (suppressor of cytokine signaling 3)
- Socs5 (suppressor of cytokine signaling 5)
- Sos1 (SOS Ras/Rac guanine nucleotide exchange factor 1)
- Spi1 (Spi-1 proto-oncogene)
- Src (src proto-oncogene, non-receptor tyrosine kinase)
- Stam (signal transducing adaptor molecule (SH3 domain and ITAM motif) 1)
- Stat1 (signal transducer and activator of transcription 1)
- Stat5a (signal transducer and activator of transcription 5A)
- Stat6 (signal transducer and activator of transcription 6)
- Tyk2 (tyrosine kinase 2)
